positive regulation of iron export across plasma membrane
Rattus norvegicus, Gene Ontology annotations

Any process that activates or increases the frequency, rate or extent of export of iron ions from inside of a cell, across the plasma membrane and into the extracellular region.

Identifier: GO:1904040
Parent terms: is a positive regulation of iron ion transmembrane transport; is a regulation of iron export across plasma membrane
Regulates: positively regulates iron ion export across plasma membrane
Aspect: biological process
Evidence codes: IEA electronic annotation; ISO sequence orthology; ISS sequence or structural similarity

Genes annotated directly (1):
- Heph (hephaestin): involved in, ISS; IEA; ISO
